Gene set: Sensorineural Hearing Loss (Disorder)
Species: Homo sapiens
Database: Harmonizome dataset DisGeNET Gene-Disease Associations
Link: https://www.disgenet.org/browser/0/1/0/C0018784
Set type: disease
Association: gene-disease associations curated from genetic association studies
Measurement: genetic association by data aggregation from genome-wide association and other genetic association studies

Genes (755):
A2ML1, AAAS, AARS1, ABCA4, ABCC9, ABCD1, ABHD12, ABHD5, ABR, ACADVL, ACKR3, ACOX1, ACTB, ACTC1, ACTG1, ACTN2, ACVR1, ACY1, ADCYAP1, ADGRV1, ADRA1A, ADRA2B, AFG2A, AGBL5, AGRN,
AHI1, AHR, AIFM1, AK2, AKR1A1, ALDH18A1, ALG12, AMMECR1, ANKH, ANKRD1, ANO1, ANOS1, AP1S2, APOE, AQP2, AQP4, ARHGDIA, ARHGEF18, ARID1B, ARL2BP, ARL3, ARL6, ARNT2, ARSG, ASAH1,
ASCL1, ATN1, ATOH1, ATP1A1, ATP1A2, ATP1A3, ATP1B1, ATP2B2, ATP6AP1, ATP6V0A4, ATP6V1B1, ATP6V1B2, ATRX, B2M, B3GALNT2, BAG3, BAZ1B, BBS2, BCAP31, BCOR, BCR, BCS1L, BDNF, BEST1, BMP4,
BRAF, BRS3, BSND, BTD, BTK, BTRC, CA4, CACNA1A, CAP2, CASK, CAT, CATSPER2, CCBE1, CCDC141, CCDC50, CCND1, CD151, CD164, CDC14A, CDC42, CDH23, CDHR1, CDK5RAP2, CDKL5, CDKN1C,
CDKN2A, CDKN2D, CEACAM16, CEP250, CEP78, CERKL, CFAP418, CHAT, CHD7, CHN1, CHRDL1, CIB2, CISD2, CKAP4, CKMT1B, CLCNKA, CLCNKB, CLDN14, CLDN9, CLIC5, CLIP2, CLRN1, CNGA1, CNGB1, CNOT1,
COA8, COCH, COG4, COG5, COL11A1, COL11A2, COL13A1, COL25A1, COL2A1, COL4A3, COL4A4, COL4A5, COL9A1, COL9A2, COL9A3, COQ2, COQ6, COX10, COX14, COX15, COX20, COX6B1, COX8A, CRB1, CRKL,
CRX, CRYAB, CRYM, CSRP3, CTLA4, CXCR6, CYP7B1, DAB1, DCAF17, DCC, DCDC2, DCHS1, DDB2, DES, DESI1, DGUOK, DHCR7, DHDDS, DHX38, DIABLO, DIAPH1, DIAPH3, DLX5, DLX6, DMD,
DMP1, DMXL2, DNAJC3, DNASE1L3, DNM1L, DNMT1, DOLK, DSG2, DUSP6, DUX4, EBP, ECE1, ECHS1, EDN3, EDNRA, EDNRB, EFNB1, EHF, EIF3F, ELMO2, ELN, ENPP1, EPG5, EPHA2, EPS15L1,
ERCC1, ERCC2, ERCC3, ERCC4, ERCC5, ERCC6, ERCC8, ESPN, ESRP1, ESRRB, EXOSC2, EYA1, EYA4, EYS, F11, F5, F9, FADD, FAM161A, FAS, FASTKD2, FAT4, FBN1, FEZF1, FGF17,
FGF2, FGF3, FGF8, FGFR1, FGFR2, FGFR3, FHL2, FKBP14, FKTN, FLNA, FLNB, FLRT3, FOXC1, FOXE3, FOXF2, FOXI1, FOXRED1, FRG1, FSCN2, FTO, FZD4, GAB1, GABRD, GALE, GATA2,
GATA3, GATAD1, GBA2, GDF5, GDNF, GFER, GH1, GIPC3, GJA1, GJB1, GJB2, GJB3, GJB6, GJC2, GLA, GLI3, GLIS3, GLRX, GMPPA, GMPPB, GNAS, GPC4, GPR143, GPR42, GPSM2,
GRAP, GRHL2, GRM7, GRXCR1, GSDME, GSTK1, GSTM1, GSTM2, GTF2I, GTF2IRD1, GUCA1B, GUCY2D, HAAO, HACE1, HARS1, HARS2, HDAC8, HESX1, HGF, HGSNAT, HLA-DPA1, HLA-DPB1, HLA-DQB1, HLA-DRB1, HOMER2,
HOXA1, HOXA11, HOXB1, HS6ST1, HSD17B10, HSD17B4, IARS2, IDH3A, IDH3B, IDUA, IFT140, IFT172, IFT88, IGBP1, IGF1, IKZF2, IL17RD, IL1B, IL23A, ILDR1, IMMT, IMPDH1, IMPG2, IRX5, JAG1,
KARS1, KAT6B, KCNAB2, KCNE1, KCNH1, KCNJ10, KCNQ1, KCNQ4, KDM6A, KIAA1549, KIF7, KISS1R, KIT, KITLG, KIZ, KLHDC8B, KLHL7, KMT2A, KMT2D, KRAS, LAMA4, LARS2, LDAH, LDB3, LGALS1,
LHX3, LIMK1, LMNA, LMX1A, LMX1B, LONP1, LORICRIN, LOXL3, LPAR2, LRAT, LRP2, LRP4, LRP5, LRTOMT, LZTR1, MAF, MAFB, MAK, MAN2B1, MAP2K1, MAP3K20, MAP3K7, MAPK1, MARS2, MBTPS2,
MECOM, MED12, MEOX1, MEPE, MERTK, MET, MFN2, MGAT2, MICOS13, MITF, MLANA, MLXIPL, MMP3, MOGS, MPZ, MPZL2, MRAS, MRPS2, MSC, MT-ATP6, MT-CO1, MT-CO2, MT-CO3, MT-ND1, MT-ND2,
MT-ND3, MT-ND4, MT-ND5, MT-ND6, MTHFR, MYBPC3, MYH2, MYH6, MYH7, MYH9, MYO15A, MYO1A, MYO1C, MYO1F, MYO3A, MYO6, MYO7A, MYO9A, MYPN, NAGA, NDP, NDUFA1, NDUFA11, NDUFA6, NDUFAF1,
NDUFAF2, NDUFAF3, NDUFAF4, NDUFAF5, NDUFB10, NDUFB11, NDUFB3, NDUFB9, NDUFS1, NDUFS2, NDUFS3, NDUFS4, NDUFS6, NDUFS7, NDUFS8, NDUFV1, NDUFV2, NEBL, NEK2, NEU1, NEUROD1, NEUROG1, NEXN, NF2, NFATC4,
NFKB1, NGF, NIPBL, NKX2-1, NLRC4, NLRP12, NLRP3, NOG, NOP56, NOS3, NOTCH3, NPL, NR2E3, NRAS, NRL, NRTN, NSMF, NT5E, NTF3, NTN1, NUBPL, OFD1, OGDH, OPA1, OSBPL2,
OTOA, OTOF, OTOGL, OTX2, PAX2, PAX3, PCARE, PCDH15, PCNT, PDE5A, PDE6A, PDE6B, PDE6G, PDGFRB, PDK3, PDZD7, PERP, PET100, PEX1, PEX10, PEX11B, PEX12, PEX13, PEX14, PEX16,
PEX19, PEX2, PEX26, PEX3, PEX5, PEX6, PEX7, PGM3, PHOX2B, PHYH, PIGV, PIK3R1, PJVK, PLAA, PLN, PMP22, PNPLA2, PNPLA6, PNPT1, POGZ, POLD1, POLG, POLR2F, POMGNT1, POU3F4,
POU4F3, PPCS, PPIP5K2, PRCD, PRDM16, PRDM5, PRKCB, PRL, PROK2, PROKR2, PROM1, PRPF3, PRPF31, PRPF4, PRPF6, PRPF8, PRPH2, PRPS1, PRR12, PRRT2, PRSS23, PRTN3, PSEN1, PSEN2, PTCRA,
PTDSS1, PTGDS, PTGS2, PTN, PTPN11, PTPN22, PTRH2, RAB23, RAC1, RAD21, RAF1, RAP1A, RAP1B, RASA2, RBM20, RBM45, RBM8A, RBP3, RDH12, RDX, REEP6, REG1A, RERE, REST, RET,
RFC1, RFC2, RFT1, RFX1, RFX3, RGR, RHO, RIPK1, RIPOR2, RIT1, RLBP1, RNF13, ROBO3, ROM1, RP1, RP2, RP9, RPE65, RPGR, RPL10, RPS6KA3, RRAS, RRM2B, RUNX2, S1PR2,
SAG, SALL1, SALL4, SBF2, SCAPER, SCN1A, SCN5A, SCO1, SCO2, SDHA, SDHD, SEM1, SEMA3A, SEMA3C, SEMA3D, SEMA4A, SERAC1, SERGEF, SERPINB6, SETD5, SGCD, SGPL1, SIX1, SIX6, SKI,
SLC12A2, SLC17A8, SLC18A3, SLC19A2, SLC25A1, SLC26A4, SLC26A5, SLC29A3, SLC35A2, SLC35G1, SLC39A14, SLC44A4, SLC4A1, SLC4A11, SLC52A2, SLC52A3, SLC5A7, SLC6A8, SLC7A14, SLC7A8, SLC9A1, SLCO6A1, SLITRK6, SMC1A, SMC3,
SMCHD1, SMPX, SNAI2, SNAP25, SNAP29, SNRNP200, SNRPD1, SOD2, SOS1, SOS2, SOST, SOX10, SOX2, SOX3, SPATA7, SPNS2, SPRY4, SPTLC1, SSTR4, ST3GAL5, STAG2, STRC, STXBP1, SUCLA2, SUFU,
SUMF1, SURF1, SYT2, TACO1, TACR3, TAF1A, TAFAZZIN, TANGO2, TBC1D24, TBL1X, TBL1Y, TBL2, TBX22, TCAP, TECTA, TFAP2A, TFAP2B, TGM5, THOP1, THRB, TIMM8A, TIMMDC1, TK2, TMC1, TMCO1,
TMEM126B, TMEM132E, TMIE, TMPO, TMPRSS3, TMTC2, TNF, TNFRSF11B, TNNC1, TNNI3, TNNT2, TOP3A, TOPORS, TP63, TPM1, TPRN, TRAPPC11, TRPV3, TRPV4, TSFM, TSPEAR, TTC8, TTN, TUB, TUBB2A,
TULP1, TWIST1, TWNK, TXNRD2, TYMP, TYR, UBR1, USH1C, USH1G, USH2A, UVRAG, VAMP1, VCL, VHL, VPS11, VPS13B, VWF, WDR11, WFS1, WHRN, WNT10B, XPA, XPC, XYLT2, YAP1,
YME1L1, ZMPSTE24, ZNF408, ZNF469, ZNF513
